Disease: phosphorus metabolism disease
Species: Homo sapiens
Database: Alliance of Genome Resources disease annotations
Description: Disorders in the processing of phosphorus in the body: its absorption, transport, storage, and utilization.
Identifier: DOID:2485
Synonyms: disorder of phosphorus metabolism; phosphorus disorder; phosphorus metabolism disorder
Parent terms: is a disease of metabolism; is a mineral metabolism disease
Child terms with annotated genes: hypophosphatemia (12); hyperphosphatemia (5); hyperphosphatasia with impaired intellectual development syndrome (6)
Evidence codes: IEA electronic annotation

Associated genes (1):
- PTH (parathyroid hormone): marker via orthology, IEA based on Pth (Rno)

Further genes annotated to more specific terms (21):
CLCN5, DMP1, FAM20C, FGF23, GALNT3, GOLGB1, KL, NHERF1, NHERF2, NHERF4, PDZK1, PDZK1P1, PGAP2, PGAP3, PHEX, PIGO, PIGV, PIGW, PIGY, SLC34A1, SLC34A3
